Phenotype: abolished catalytic activity
Species: Schizosaccharomyces pombe
Database: PomBase single-locus phenotype annotations
Description: A molecular function phenotype in which a specified catalytic activity is absent.
Identifier: FYPO:0000664
Synonyms: catalytic activity abolished
Parent terms: is a abnormal catalytic activity
Child terms with annotated genes: abolished peptidase activity (4); abolished DNA-7-methylguanine glycosylase activity (1); abolished glycerol dehydrogenase activity (1); abolished catalase activity (1); abolished alpha-glucosidase activity (1); abolished protein kinase activity (44); abolished tRNA methyltransferase activity (2); abolished phosphoribosylamine-glycine ligase activity (1); abolished phosphoribosylformylglycinamidine cyclo-ligase activity (1); abolished phosphoglycerate mutase activity (1); abolished ferric-chelate reductase activity (1); abolished adenylyl cyclase activity (1); abolished ubiquitin ligase activity (5); abolished 3'-5'-exoribonuclease activity (3); abolished 3'-5' DNA helicase activity (1); abolished polynucleotide 3'-phosphatase activity (1); abolished acid phosphatase activity (3); abolished glutamate-ammonia ligase activity (1); abolished DNA 5'-adenosine monophosphate hydrolase activity (2); abolished peptide-serine-N-acetyltransferase activity (2); abolished tRNA (guanine(9)-N(1))-methyltransferase activity (1); abolished glutamate-cysteine ligase activity (1); abolished glutathione synthase activity (1); abolished single-stranded DNA 5'-3' exodeoxyribonuclease activity (1); abolished nuclease activity (5); abolished protein farnesyltransferase activity (1); abolished IMP cyclohydrolase activity (1); abolished phosphoribosylaminoimidazolecarboxamide formyltransferase activity (1); abolished succinate dehydrogenase (ubiquinone) activity (1); abolished superoxide dismutase activity (3); abolished glyoxalase III activity (1); abolished malate dehydrogenase (decarboxylating) (NAD+) activity (1); abolished alpha,alpha-trehalase activity (1); abolished azetidine-2-carboxylic acid acetyltransferase activity (1); abolished glutathione gamma-glutamylcysteinyltransferase activity (1); abolished cysteine synthase activity (1); abolished mRNA 5'-diphosphatase activity (1); abolished crossover junction endodeoxyribonuclease activity (3); abolished ATPase activity (8); abolished cytochrome-c oxidase activity (1); abolished 5'-3' DNA helicase activity (1); abolished m7G(5')pppN diphosphatase activity (1); abolished DNA primase activity (1); abolished 5' deoxyribonuclease (pyrimidine dimer) activity (1); abolished primary amine oxidase activity (4); abolished histone methyltransferase activity (H3-K4 specific) (1); abolished polynucleotide 5'-phosphatase activity (1); abolished phosphatase activity (7); abolished dioxygenase activity (1); abolished purine-specific mismatch base pair DNA N-glycosylase activity (1); abolished 2-oxoglutarate dioxygenase activity (1); abolished L-aminoadipate-semialdehyde dehydrogenase activity (2); abolished RNA polymerase II carboxy-terminal domain kinase activity (1); abolished Lys63-specific deubiquitinase activity (1); abolished glutamate synthase (NADH) activity (2); abolished glutamate dehydrogenase (NADP+) activity (2); abolished inositol phosphate phosphatase activity (4); abolished nucleosome-dependent ATPase activity (1); abolished homocitrate synthase activity (1); abolished histone methyltransferase activity (H3-K9 specific) activity (1)

Genes whose perturbation gives this phenotype (6):
- tam41 (putative protein Tam41): tam41-Cdelta74 (partial_amino_acid_deletion, Not assayed or wild type, Enzyme assay data) PMID:31178220
- rna1 (GTPase-activating protein Rna1): rna1-R74K (amino_acid_mutation, Not assayed or wild type, Other) PMID:10394366
- dps1 (decaprenyl diphosphate synthase subunit Dps1): dps1delta (deletion, Enzyme assay data) PMID:9133618
- trz1 (3' tRNA-processing endonuclease tRNAse Z L2 Trz1): trz1-H574A (amino_acid_mutation, Not assayed or wild type, Enzyme assay data) PMID:21208191
- cdc17 (ATP-dependent DNA replication ligase Cdc17): cdc17-K42 (amino_acid_mutation, Not assayed or wild type, Enzyme assay data) PMID:597860
- lys4 (homocitrate synthase): lys4-E167Q (amino_acid_mutation, Not assayed or wild type, Enzyme assay data) PMID:19776021; lys4-E74A (amino_acid_mutation, Not assayed or wild type, Enzyme assay data) PMID:19776021; lys4-E167A (amino_acid_mutation, Not assayed or wild type, Enzyme assay data) PMID:19776021; 1 more

Further genes annotated to more specific terms (146):
- abo1 (ATPase histone chaperone Abo1)
- aca1 (L-azetidine-2-carboxylic acid acetyltransferase Aca1)
- ade1 (phosphoribosylamine-glycine ligase/phosphoribosylformylglycinamidine cyclo-ligase)
- ade10 (bifunctional IMP cyclohydrolase/phosphoribosylaminoimidazolecarboxamideformyltransferase)
- agl1 (maltose alpha-glucosidase Agl1)
- aps1 (diadenosine 5',5'''-p1,p6-hexaphosphate hydrolase Aps1)
- asp1 (inositol hexakisphosphate kinase/inositol pyrophosphate synthase)
- atg1 (autophagy serine/threonine protein kinase Atg1)
- atg11 (autophagy associated protein kinase regulator Atg11)
- bub1 (protein kinase Bub1)
- caf1 (CCR4-NOT core DEDD family RNase subunit Caf1)
- cao1 (Cu(2+) amine oxidase Cao1)
- cce1 (cruciform cutting endonuclease Cce1)
- ccs1 (superoxide dismutase Cu chaperone Ccs1)
- cdc10 (DNA-binding transcription factor, MBF transcription factor complex subunit Cdc10)
- cdc2 (cyclin-dependent protein kinase Cdk1/Cdc2)
- cdc23 (MCM-associated protein Mcm10)
- cdc7 (serine/threonine protein kinase SIN pathway Cdc7)
- cdr1 (serine/threonine protein kinase (NIM1 family) Cdr1/Nim1)
- cds1 (replication checkpoint kinase cds1)
- chs1 (chitin synthase I)
- cid14 (TRAMP complex poly(A) polymerase subunit Cid14)
- ckb1 (CK2 family regulatory subunit Ckb1)
- clp1 (Cdc14 family protein phosphatase Clp1)
- clr4 (histone lysine H3-K9 methyltransferase (Suv39) Clr4)
- cmk2 (MAPK-activated protein kinase Cmk2)
- cnd2 (condensin complex non-SMC subunit Cnd2)
- coq8 (protein kinase COQ8)
- cox18 (protein Cox18)
- cpp1 (protein farnesyltransferase beta subunit Cpp1)
- css1 (inositol phosphosphingolipid phospholipase C Css1)
- ctr4 (Cu(2+) transporter complex subunit Ctr4)
- ctr5 (Cu transporter complex subunit Ctr5)
- ctt1 (catalase A)
- cuf1 (Cu-sensing transcription factor Cuf1)
- cyr1 (adenylate cyclase)
- cys11 (cysteine synthase)
- dcp2 (mRNA-decapping complex catalytic subunit Dcp2)
- din1 (RNA NAD-cap (NAD-forming) hydrolase/RNA pyrophosphohydrolase Din1)
- dis32 (3'-5'-exoribonuclease Dis32)
- dma1 (mitotic spindle checkpoint ubiquitin ligase Dma1)
- dna2 (DNA replication endonuclease-helicase Dna2)
- dsc1 (ubiquitin-protein ligase E3)
- duf89 (cobalt/nickel-dependent phosphatase)
- duf8901 (cobalt/nickel-dependent phosphatase)
- eme1 (Holliday junction resolvase subunit Eme1)
- eri1 (double-strand siRNA ribonuclease Eri1)
- exo1 (exonuclease I Exo1)
- exo5 (mitochondrial single stranded DNA specific 5'-3' exodeoxyribonuclease Exo5.2;single-strand DNA-specific 5'-3' exodeoxyribonuclease Exo5)
- fbh1 (DNA helicase I, ubiquitin ligase F-box adaptor Fbh1)
- fcp1 (RNA polymerase II CTD phosphatase Fcp1)
- frp1 (Fe(3+)-chelate reductase Frp1)
- gad8 (serine/threonine protein kinase (AGC family) Gad8)
- gcs1 (glutamate-cysteine ligase Gcs1)
- gdh1 (NADP-specific glutamate dehydrogenase Gdh1)
- gdh2 (NAD-dependent glutamate dehydrogenase Gdh2)
- gld1 (glycerol dehydrogenase Gld1)
- gln1 (glutamate-ammonia ligase Gln1)
- glt1 (glutamate synthase Glt1)
- gpm1 (phosphoglycerate mutase Gpm1)
- gsa1 (glutathione synthetase large and small subunit Gsa1)
- gsk3 (serine/threonine protein kinase Gsk3)
- hhp1 (serine/threonine protein kinase (CK1 family) Hhp1)
- hhp2 (serine/threonine protein kinase (CK1 family) Hhp2)
- hnt3 (aprataxin-like protein)
- hrp3 (CHD family chromatin remodeller Hrp3)
- hsk1 (Dbf4(Dfp1)-dependent protein kinase Hsk1)
- ibp1 (Cdc25 family phosphatase Ibp1)
- kin1 (MARK/PAR-1 kinase Kin1)
- krp1 (kexin)
- lkh1 (dual-specificity)
- lys1 (aminoadipate-semialdehyde dehydrogenase)
- lys7 (alpha-aminoadipate reductase phosphopantetheinyl transferase Lys7)
- mae2 (malate dehydrogenase Mae2)
- mag1 (DNA-3-methyladenine glycosylase Mag1)
- mcs6 (transcription factor TFIIH associated cyclin-dependent protein kinase Mcs6)
- mek1 (meiosis-specific serine/threonine protein kinase)
- met6 (homoserine O-acetyltransferase Met6)
- mik1 (M phase inhibitor protein kinase Mik1)
- mit1 (SHREC complex ATP-dependent chromatin remodeller Mit1)
- mph1 (dual-specificity protein kinase Mph1)
- mrc1 (claspin)
- mre11 (Mre11 nuclease)
- mus81 (Holliday junction resolvase subunit Mus81)
- myh1 (DNA adenine glycosylase Myh1)
- naa10 (NatA N-acetyltransferase complex catalytic subunit Naa10)
- naa30 (NatC N-acetyltransferase complex catalytic subunit Naa30)
- nse1 (Smc5-6 complex ubiquitin-protein ligase E3 subunit Nse1)
- ntp1 (alpha,alpha-trehalase Ntp1)
- ofd2 (2-oxoglutarate-Fe(2+) oxygenase superfamily protein Ofd2)
- pat1 (serine/threonine protein kinase Ran1/Pat1)
- pcs2 (phytochelatin synthetase)
- pct1 (RNA 5'-triphosphatase)
- pfh1 (DNA repair and recombination protein)
- pho1 (extracellular acid phosphatase Pho1)
- pho7 (transcription factor Pho1)
- pho8 (alkaline phosphatase)
- pka1 (cAMP-dependent protein kinase catalytic subunit Pka1)
- plo1 (Polo kinase Plo1)
- pmk1 (MAP kinase Pmk1)
- pmt1 (DNA methyltransferase)
- pnk1 (DNA kinase/phosphatase Pnk1)
- pnu1 (endodeoxyribonuclease Pnu1)
- pol4 (DNA polymerase X family)
- pom1 (DYRK family cell polarity protein kinase Pom1)
- prp11 (ATP-dependent RNA helicase Prp11)
- psk1 (serine/threonine protein kinase S6K family Psk1)
- psm3 (cohesin subunit Psm3)
- ptc1 (serine/threonine protein phosphatase PP2C catalytic subunit Ptc1)
- rad16 (DNA repair endonuclease XPF)
- rad3 (ATR checkpoint kinase Rad3)
- rho2 (Rho family GTPase Rho2)
- rlc1 (myosin II regulatory light chain Rlc1)
- rqh1 (RecQ type DNA helicase Rqh1)
- rrp6 (exosome 3'-5' exoribonuclease subunit Rrp6)
- rst2 (DNA-binding transcription factor, glucose starvation sensing, Rst2)
- sdj1 (glyoxylase III Sdj1)
- set1 (histone H3-K4 methyltransferase Set1)
- shk1 (PAK-like kinase Shk1)
- sid1 (PAK-like GC kinase Sid1)
- sid2 (serine/threonine protein kinase (NDR family) Sid2)
- siw14 (inositol pyrophosphatase Siw14)
- slx1 (structure-specific endonuclease catalytic subunit Slx1)
- sod1 (superoxide dismutase Sod1)
- sod2 (manganese superoxide dismutase)
- spk1 (MAP kinase Spk1)
- srk1 (MAPK-activated protein kinase Srk1)
- sst2 (AMSH-like ubiquitin-specific protease)
- ste11 (DNA-binding transcription factor Ste11)
- sty1 (mitogen-activated protein kinase Sty1)
- sxa2 (serine carboxypeptidase Sxa2)
- syj1 (inositol-1,4,5-trisphosphate 5-phosphatase 1)
- tdp1 (tyrosyl-DNA phosphodiesterase 1)
- tor1 (TORC2 serine/threonine protein kinase Tor1)
- tri1 (CAF1 family ribonuclease)
- trm10 (tRNA m(1)G methyltransferase Trm10)
- trm6 (translation initiation factor eIF-3 gamma subunit Gcd10)
- uba1 (ubiquitin-activating enzyme E1)
- ubc11 (ubiquitin-conjugating enzyme E2-C Ubc11)
- ubp15 (ubiquitin hydrolase Ubp15)
- ubp5 (ubiquitin hydrolase Ubp5)
- ure4 (urease accessory protein UreD)
- wee1 (protein kinase Wee1)
- win1 (MAP kinase kinase kinase Win1)
- wis1 (mitogen-activated protein kinase kinase Wis1)
- wis4 (MAP kinase kinase kinase Wis4)
